Disease: Leber congenital amaurosis 7
Species: Xenopus tropicalis
Database: Alliance of Genome Resources disease annotations
Description: A Leber congenital amaurosis that has material basis in mutation in the CRX gene on chromosome 19q13.
Identifier: DOID:0110333
Synonyms: LCA7
Parent terms: is a monogenic disease; is a Leber congenital amaurosis
Evidence codes: IEA electronic annotation

Associated genes (1):
- crx (cone-rod homeobox): implicated via orthology, IEA based on CRX (Hsa), Crx (Mmu)
